Gene set: PK45H PANCREAS
Species: Homo sapiens
Database: Enrichr library Cancer Cell Line Encyclopedia
Set type: genes highly expressed in a cancer cell line relative to other lines
Resource: https://portals.broadinstitute.org/ccle/home

Genes (48):
EPHB6, PRB1, FLJ40288, CPLANE1, DNAJC21, PRDM12, SEMA3E, INSRR, ATN1, LOC100505659, KLHL4, CALHM3, VIPR1, ONECUT3, C7orf57, FAM86C1P, PDE12, LINC00482, GCOM1, GAS6-DT, FABP4, ADAMTS15, HTR1D, LOC100652951, COL13A1,
LOC100506553, LOC100507410, PRKAA1, FILIP1L, SNORD8, LOC100505930, GTF2F2, LOC100505820, RGS7, TAC4, NSAP11, LOC148145, NOG, DNAH5, SUCNR1, CCDC185, HTR7P1, ADAMTS6, LINC00410, GALNT15, ATP6V1G3, KCNA10, GDF5
